Organism: Homo sapiens
Source: miEAA, miRTarBase mature

microRNAs (7):
- hsa-let-7b-5p
- hsa-let-7e-5p
- hsa-miR-16-5p
- hsa-miR-186-5p
- hsa-miR-34a-5p
- hsa-miR-544a
- hsa-miR-9-5p

microRNA set: DSP
